tgfb1a
Danio rerio, FishEnrichr library GO Biological Process 2018

Set type: genes annotated to a Gene Ontology biological process

Genes (37):
- dipk2ab (divergent protein kinase domain 2Ab)
- ndr1 (nodal-related 1)
- sphkap (SPHK1 interactor, AKAP domain containing)
- gdf11 (growth differentiation factor 11)
- sbk3 (SH3 domain binding kinase family, member 3)
- phlpp1 (PH domain and leucine rich repeat protein phosphatase 1)
- gdf5 (growth differentiation factor 5)
- mstna (myostatin a)
- mtor (mechanistic target of rapamycin kinase)
- lims1 (LIM zinc finger domain containing 1)
- pak2a (p21 protein (Cdc42/Rac)-activated kinase 2a)
- cnn2 (calponin 2)
- il1b (interleukin 1, beta)
- gdf7 (growth differentiation factor 7)
- si:dkey-8e10
- inhbb (inhibin subunit beta B)
- gdf9 (growth differentiation factor 9)
- gdf2 (growth differentiation factor 2)
- dipk2aa (divergent protein kinase domain 2Aa)
- pak6b (p21 protein (Cdc42/Rac)-activated kinase 6b)
- ndr2 (nodal-related 2)
- bmp6 (bone morphogenetic protein 6)
- ift172 (intraflagellar transport 172)
- lft2 (lefty2)
- mstnb (myostatin b)
- tnnt2a (troponin T type 2a (cardiac))
- cep55l (centrosomal protein 55 like)
- rgn (regucalcin)
- lft1 (lefty1)
- lims2 (LIM zinc finger domain containing 2)
- pak2b (p21 protein (Cdc42/Rac)-activated kinase 2b)
- si:ch211-171h4
- bmp7b (bone morphogenetic protein 7b)
- cyld (CYLD lysine 63 deubiquitinase)
- gdf3 (growth differentiation factor 3)
- bmp7a (bone morphogenetic protein 7a)
- LOC100332902
